Organism: Caenorhabditis elegans
Source: WormEnrichr library PPI Hubs BioGRID 2018
Set type: interaction partners of the named gene

Genes (14):
- arrd-24 (Arrestin C-terminal-like domain-containing protein)
- arrd-8 (Arrestin C-terminal-like domain-containing protein)
- ascc-1 (K Homology domain-containing protein)
- crim-1 (Cysteine-rich motor neuron 1 protein;Cysteine-rich motor neuron 1 protein-like)
- daf-4 (Cell surface receptor daf-4;Serine/threonine-protein kinase receptor;receptor protein serine/threonine kinase)
- F31E3.2 (Putative serine/threonine-protein kinase F31E3.2)
- gei-4 (BZIP domain-containing protein)
- idpb-4 (Intrinsically Disordered Protein, class B)
- lin-36 (Protein lin-36)
- scrm-1 (Phospholipid scramblase)
- sdz-38 (C2H2-type domain-containing protein)
- twk-14 (Potassium channel domain-containing protein)
- Y65B4A.7 (LIM zinc-binding domain-containing protein)
- zyg-8 (Serine/threonine-protein kinase zyg-8)

Set: T21B6.3
